Organism: Macaca mulatta
Source: Gene Ontology annotations
Aspect: biological process
Evidence codes: IBA biological aspect of ancestor; IEA electronic annotation

Genes annotated directly (1):
- SZT2 (SZT2 subunit of KICSTOR complex): involved in, IBA; IEA

Genes annotated directly: involved in, IBA (11):
- AFM (afamin)
- AFP (alpha fetoprotein)
- ALB (albumin)
- CSH2 (chorionic somatomammotropin hormone 2)
- CSH3 (chorionic somatommamotropin hormone 3)
- CSH4 (chorionic somatommamotropin hormone 4)
- GC (GC vitamin D binding protein)
- GH1 (growth hormone 1)
- GHV (growth hormone variant)
- LOC718474 (growth hormone variant-like)
- PRL (prolactin)

Genes annotated directly: involved in, IEA (10):
- ACACB (acetyl-CoA carboxylase beta)
- ATF4 (activating transcription factor 4)
- ATG7 (autophagy related 7)
- FASN (fatty acid synthase)
- MEAK7 (MTOR associated protein, eak-7 homolog)
- MTOR (mechanistic target of rapamycin kinase)
- PPARG (peroxisome proliferator activated receptor gamma)
- RPS6KB1 (ribosomal protein S6 kinase B1)
- SCT (secretin)
- UCP1 (uncoupling protein 1)

Further genes annotated to more specific terms (225):
A0A5F7ZY49, ADCY3, AGRP, ALPL, APOE, APPL2, ASNS, ATF2, ATF3, ATG14, ATG5, AXIN1, BBS2, BBS4, BCAS3, BCKDHB, BCL10, BECN1, BECN2, BGLAP, BMPR2, CARTPT, CDKN1A, CDKN2D, CDON,
CHEK2, CHRNA3, CHRNB4, CLEC16A, CNTN2, CREBBP, CSNK1A1, CYP24A1, CYP27B1, DDIT3, DELE1, EIF2AK1, EIF2AK2, EIF2AK3, EIF2AK4, EIF2S1, EIF4G1, EP300, F6Y253, F7C0Z6, F7HI62, FES, FLCN, FNIP1, FOLR1,
FOLR2, FOXK1, FOXK2, FOXO1, FOXO3, GABARAP, GABARAPL1, GABARAPL2, GAS2L1, GAS6, GAST, GBA1, GCGR, GCN1, GDF15, GFRAL, GHRL, GHSR, GIP, GPR155, GPR45, GUCA2B, HCRT, HFE, HLCS,
HNRNPA1, HSPA5, HTR2C, HTR4, IFI16, INHBB, ITFG2, JMY, KAT5, KICS2, KLF10, KPTN, KRT20, KYNU, LAMP2, LAMTOR2, LAMTOR3, LAMTOR4, LARP1, LARS1, LDLR, LEP, LOC702827, LOC709988, LOC711440,
LOC712661, LPL, LRRK2, MAP1LC3A, MAP1LC3B, MAP1LC3C, MAP3K5, MAPK1, MAPK3, MAPK8, MAT2A, MC4R, MCU, MICU1, MIOS, MKKS, MTMR3, MYBBP1A, NCOA1, NCOA3, NENF, NFE2L2, NPPC, NPRL2, NPRL3,
NPY, NUAK2, NUPR2, NXPE3, OR4M1, OTUD3, PAGE4, PAK1, PAK2, PAK4, PAK5, PAK6, PCK1, PCK2, PCSK9, PDK2, PDK4, PEX2, PIK3C3, PIK3R4, PLD1, PLEC, PLIN3, POSTN, PPARA,
PPARD, PRKAA1, PRKAA2, PRKAB1, PRKAB2, PRKAG1, PRKAG2, PRKAG3, PRKD1, PRMT1, PSENEN, PTER, RASAL2, RHEB, RIPOR1, RNF152, RNF167, RPTOR, RRAGA, RRAGB, RRAGC, RRAGD, RRP8, SAMTOR, SAR1A,
SAR1B, SEC13, SESN1, SESN2, SESN3, SFRP1, SH3GLB1, SIRT1, SIRT2, SLC16A1, SMDT1, SORL1, SPP1, SREBF1, SREBF2, STK11, STK24, STK26, STK39, SUV39H1, TBC1D5, TBC1D7, TBL2, TFEB, TRIM32,
TRPA1, TRPV4, TSC1, TSC2, TTC5, UCN2, ULK1, ULK2, ULK3, VDR, VPS41, WDR24, WDR45, WDR59, WIPI1, WIPI2, WNK4, YARS1, YME1L1, YWHAG, YWHAH, YWHAZ, ZC3H12A, ZFP36, ZFYVE1

GO term: response to nutrient levels
Any process that results in a change in state or activity of a cell or an organism (in terms of movement, secretion, enzyme production, gene expression, etc.) as a result of a stimulus reflecting the presence, absence, or concentration of nutrients.
Identifier: GO:0031667
Parent terms: is a response to stimulus
Child terms with annotated genes: response to dietary excess (12); response to nutrient (32); cellular response to nutrient levels (163); response to food (5); regulation of appetite (23); response to starvation (153); response to caloric restriction (3); response to oxygen-glucose deprivation (1)
